YBX2 (Y-box binding protein 2)
Homo sapiens, DoRothEA, low-confidence levels D and E

Confidence scale: A (highest, curated) to E (lowest, predicted from motifs or co-expression)

Confidence E, positive mode of regulation (159):
ABHD1, ABHD11, ACHE, ACSF2, ACSS2, ADCY6, ADH6, ADORA1, AKAP1, APOM, AQP5, AQP7, ATP2C2, ATP6V0E2, ATP6V1B1, C11orf71, C14orf180, C6, C6orf136, CCDC183, CCDC24, CDC25C, CDCA3, CDNF, CDX1,
CES3, CHCHD10, CHKA, CIMIP2A, CKB, CKMT1B, CLCNKA, CLCNKB, CLYBL, COL9A3, COQ9, CRACR2B, CRY2, DCST1, DGAT1, DGLUCY, DHRS11, DNAAF1, ECHDC2, EPB41, EPB41L1, EPHX2, FAAH, FAHD2B, FAM47E,
FAM89A, FMC1, FN3K, FXYD7, GATB, GCOM1, GIPR, GLIS3, GLYAT, GNG7, GPAM, GPD1, GPT, GSTK1, GSTZ1, GUCY2C, HMGB3, HMGN3, HOOK2, HSD11B2, ICA1, IRX6, ITGAV, KCNIP2, KLB,
KLHDC9, LMNTD2, LOXHD1, LRRC20, LRRC26, LYN, MAPRE3, MCRIP2, MESP1, MLXIPL, MMAB, MOGAT2, MROH8, MRPS25, MSI1, MTCO2P12, MYO5C, MYZAP, NDUFA10, NECAB3, NOXA1, OLFM2, OPLAH, OVOL2, PBLD,
PCSK4, PDE11A, PDHA1, PEX11G, PFKFB1, PHF7, PHKA2, PLA2G6, PLEKHG6, PLIN1, PLIN4, PLIN5, PPARGC1B, PPIB, PPP1R1B, PROM2, PRXL2A, RAB26, RASGEF1C, RBM20, REEP6, RORC, S100A1, SCRN2, SELENBP1,
SGK2, SLC16A11, SLC25A10, SLC29A2, SLC2A4, SLC33A2, SLC4A11, SMIM22, SNTA1, SPCS3, SPPL2B, SREBF1, SRPK3, ST3GAL6, STPG3, TCP11, TESMIN, TEX38, TFF1, TMEM120B, TMEM143, TMPRSS5, TPM3, TRAM1, TRIM45,
TRO, TSGA10, TTLL6, TTYH1, VIPR1, WDR62, WDR93, WNK2, ZNF541
